# RNA transport (GO:0050658)

Organism: Caenorhabditis elegans
Source: WormEnrichr library GO Biological Process AutoRIF Predicted zscore
Set type: genes predicted for the term from their co-expression with genes already linked to it

Genes (200):
ptc-1, pld-1, phkb-1, par-3, piki-1, ikke-1, snf-6, nte-1, Y75B8A.13, nhr-71, lat-1, num-1, B0511.12, pqn-87, ret-1, cogc-1, chc-1, pmr-1, unc-16, rbc-1, hecd-1, ZK688.5, dhhc-8, tsg-101, rbc-2,
npp-14, dip-2, M106.2, slmp-1, sma-9, npp-7, dock-11, dagl-2, hmp-2, K10C3.4, zfp-1, pod-1, egl-4, epg-5, daf-2, egl-10, zyg-11, cnt-1, gei-17, aakg-1, mtm-3, zer-1, tag-77, gap-3, pitr-1,
daf-8, tub-2, vps-50, unc-34, M01B12.4, zyg-9, F41H10.3, fcho-1, M02E1.1, maco-1, pad-1, Y55B1AR.2, mrp-7, pqn-20, F56C9.10, T04C9.1, sax-7, scpr-1, fzr-1, rabx-5, attf-3, camt-1, tftc-1, uba-1, pis-1,
pifk-1A, T28B11.1, eel-1, tsct-2, ptp-3, ama-1, daf-5, ssl-1, unc-26, ced-1, gld-4, rle-1, olrn-1, R04E5.8, akap-1, ilcr-2, dgk-4, cmtr-1, pipp-4P, fnip-2, F45F2.10, znf-236, pde-3, Y79H2A.3, Y71G10AR.4,
unc-11, unc-40, rskn-1, ipla-2, tat-5, F53C11.5, mask-1, vab-1, npp-9, ppk-3, C15H9.4, unc-33, toe-4, dgk-5, Y41E3.7, sel-5, reps-1, slfl-5, sec-16A.1, cyld-1, hpo-11, C34B4.2, inpp-4B, bath-40, nhl-2,
fmil-1, wnk-1, rin-1, Y59A8B.21, scrm-1, larp-1, C10G11.6, daf-4, pcf-11, mnk-1, dkf-2, Y71G12B.13, let-765, adm-2, skn-1, ttc-7, cnk-1, lin-41, ZK524.4, nxf-1, jip-1, lin-45, mtm-6, zyg-8, plx-1,
C01F1.6, B0546.3, mig-38, hum-1, cdap-2, sur-2, nsf-1, tol-1, Y54G2A.26, eat-6, hda-4, pkc-1, Y71F9B.6, nrx-1, psme-4, gck-4, bris-1, let-711, grk-1, wdfy-3, Y41D4B.4, Y53F4B.18, Y50D7A.8, mca-3, dyn-1,
gldi-2, efr-3, kin-4, lst-6, mtm-10, lst-4, agef-1, plc-1, pde-2, tbc-14, ubxn-3, M03C11.3, unc-53, tbc-13, scav-2, par-1, lin-36, F28C1.3, Y39A1A.22, trpp-9, mrck-1, lin-59, Y92H12A.5, vps-15, vps-11
